Organism: Gallus gallus
Source: Gene Ontology annotations
Aspect: biological process
Evidence codes: IEA electronic annotation; ISS sequence or structural similarity

Genes annotated directly (1):
- MYH9 (myosin, heavy chain 9, non-muscle): involved in, IEA; ISS PMID:1912569

Genes annotated directly: involved in, IEA (5):
PDE1B, RXRA, BMP4, IL31RA, THOC5

GO term: monocyte differentiation
The process in which a relatively unspecialized myeloid precursor cell acquires the specialized features of a monocyte.
Identifier: GO:0030224
Synonyms: monocyte cell differentiation
Parent terms: is a myeloid leukocyte differentiation; is a mononuclear cell differentiation
